# Nitrate reductase complex

Organism: Homo sapiens
Source: Enrichr library Jensen COMPARTMENTS
Set type: proteins located in a subcellular compartment
Resource: http://compartments.jensenlab.org/

Genes (85):
- TSHZ1 (teashirt zinc finger homeobox 1)
- TBATA (thymus, brain and testes associated)
- TNP2 (transition protein 2)
- MT-TD (mitochondrially encoded tRNA aspartic acid)
- NOA1 (nitric oxide associated 1)
- DNAAF2 (dynein axonemal assembly factor 2)
- GLUL (glutamate-ammonia ligase)
- CRYZ (crystallin zeta)
- UBR5 (ubiquitin protein ligase E3 component n-recognin 5)
- PITPNM3 (PITPNM family member 3)
- NOC2L (NOC2 like nucleolar associated transcriptional repressor)
- NPR1 (natriuretic peptide receptor 1)
- MNT (MAX network transcriptional repressor)
- ANP32A (acidic nuclear phosphoprotein 32 family member A)
- PGLS (6-phosphogluconolactonase)
- MAPK6 (mitogen-activated protein kinase 6)
- ALDH2 (aldehyde dehydrogenase 2 family member)
- ELOVL6 (ELOVL fatty acid elongase 6)
- NOSTRIN (nitric oxide synthase trafficking)
- SPNS1 (SPNS lysolipid transporter 1, lysophospholipid)
- NKRF (NFKB repressing factor)
- PCSK5 (proprotein convertase subtilisin/kexin type 5)
- HLA-G (major histocompatibility complex, class I, G)
- CMKLR1 (chemerin chemokine-like receptor 1)
- NNT (nicotinamide nucleotide transhydrogenase)
- MT-TA (mitochondrially encoded tRNA alanine)
- RGN (regucalcin)
- ATP12A (ATPase H+/K+ transporting non-gastric alpha2 subunit)
- RAB34 (RAB34, member RAS oncogene family)
- IGSF6 (immunoglobulin superfamily member 6)
- MT-TT (mitochondrially encoded tRNA threonine)
- GET4 (guided entry of tail-anchored proteins factor 4)
- FAR1 (fatty acyl-CoA reductase 1)
- YBX3 (Y-box binding protein 3)
- NTSR1 (neurotensin receptor 1)
- RTN4R (reticulon 4 receptor)
- ESX1 (ESX homeobox 1)
- SUOX (sulfite oxidase)
- TNRC6A (trinucleotide repeat containing adaptor 6A)
- GPT (glutamic--pyruvic transaminase)
- ELF3 (E74 like ETS transcription factor 3)
- MTSS1 (MTSS I-BAR domain containing 1)
- XDH (xanthine dehydrogenase)
- ISCU (iron-sulfur cluster assembly enzyme)
- LRRCC1 (leucine rich repeat and coiled-coil centrosomal protein 1)
- NARS1 (asparaginyl-tRNA synthetase 1)
- SOCS2 (suppressor of cytokine signaling 2)
- HCFC1 (host cell factor C1)
- EAPP (E2F associated phosphoprotein)
- JPH2 (junctophilin 2)
- SLC16A8 (solute carrier family 16 member 8)
- CPSF4 (cleavage and polyadenylation specific factor 4)
- CANX (calnexin)
- ATN1 (atrophin 1)
- RARRES2 (retinoic acid receptor responder 2)
- GLUD1 (glutamate dehydrogenase 1)
- DMPK (DM1 protein kinase)
- PITPNM1 (phosphatidylinositol transfer protein membrane associated 1)
- NIT2 (nitrilase family member 2)
- PTCHD3 (patched domain containing 3 (gene/pseudogene))
- MT-CYB (mitochondrially encoded cytochrome b)
- SLBP (stem-loop histone mRNA binding protein)
- LHFPL5 (LHFPL tetraspan subfamily member 5)
- NIT1 (nitrilase 1)
- KCNA4 (potassium voltage-gated channel subfamily A member 4)
- PSMA6 (proteasome 20S subunit alpha 6)
- NCOA6 (nuclear receptor coactivator 6)
- ATP4A (ATPase H+/K+ transporting subunit alpha)
- GLDC (glycine decarboxylase)
- ASRGL1 (asparaginase and isoaspartyl peptidase 1)
- MT-TC (mitochondrially encoded tRNA cysteine)
- NDUFA6 (NADH:ubiquinone oxidoreductase subunit A6)
- AKR1C1 (aldo-keto reductase family 1 member C1)
- LIPN (lipase family member N)
- CTNNBL1 (catenin beta like 1)
- FDXR (ferredoxin reductase)
- CTTNBP2 (cortactin binding protein 2)
- SKAP2 (src kinase associated phosphoprotein 2)
- DECR1 (2,4-dienoyl-CoA reductase 1)
- NAPG (NSF attachment protein gamma)
- SMNDC1 (survival motor neuron domain containing 1)
- MT-TF (mitochondrially encoded tRNA phenylalanine)
- NOS3 (nitric oxide synthase 3)
- PTGIR (prostaglandin I2 receptor)
- YME1L1 (YME1 like 1 ATPase)
